Organism: Homo sapiens
Source: Enrichr library Rummagene transcription factors
Set type: gene sets mined from supplementary tables of open-access papers
Resource: https://rummagene.com/

Genes (40):
ADGRA2, ATP7A, B3GNT2, BRWD3, COL18A1, COL1A2, CYP7B1, ELMO2, ESR2, FAM110B, FHL1, GBP1, GBP2, GBP3, HERC6, IFI44L, IFIT1, IFIT1B, IGFBP7, IQCK, ITGA1, LPP, LRRC15, MX1, MX2,
NTN4, OAS2, OASL, POU4F1, PRRG4, RNF144A, SCRN2, SELENOP, SLC67A2, SPG21, SSTR2, STAT2, STXBP6, TAB3, XAF1

Gene set: PMC9314667-Table 1.xlsx-Regulons-STAT2 STAT2
Study: PMC9314667
